sigma factor antagonist complex
Arabidopsis thaliana, Gene Ontology annotations

A protein complex which is capable of sigma factor antagonist activity.

Identifier: GO:1903865
Parent terms: is a transcription regulator complex
Aspect: cellular component
Evidence codes: IBA biological aspect of ancestor

Genes annotated directly: part of, IBA (7):
AT3G02420, SIG2, SIG4, SIGA, SIGC, SIGE, SIGF
